Kinase: PTK6 (protein tyrosine kinase 6)
Species: Homo sapiens
Database: KEA3, ARCHS4.coexp library
Content: genes co-expressed with the kinase across public RNA-seq samples

Co-expressed genes (300):
EPCAM, SLC35A3, SLC9A3, MAPK13, GBP6, BDH1, EPS8L2, GSDMB, BCL2L15, KRT19, USHBP1, GCNT3, KLK11, ZNF713, MOGAT3, MYO15B, TMEM266, TMEM236, CLCA4, ARPIN, TCF23, FUT3, IHH, SPRR1A, SLC15A1,
GPR35, KCNK6, CLN3, TMPRSS4, SPINK5, PDE4C, NXPE4, ERBB3, ESRP2, EPN3, LYPD5, CHP2, EHF, MUC20, NHERF4, STAP2, ELF3, TMEM54, USH1C, BTNL8, SLC67A1, GTF2IRD2, LGALS4, PLA2G4E, SPINT1,
GK5, TGM1, MS4A12, GNA11, CDX2, FCGBP, CSTA, LRRC19, MOGAT2, PKD1L2, TMEM238L, SACK1E, FUT2, SMPD3, KLF5, ZNF716, CGN, ADGRF1, MARVELD3, FER1L4, POF1B, LRRC57, GATD1, DAPK2, ATP8B1,
CBLC, MTMR11, PHGR1, SPIRE2, NHSL3, B3GNT3, PBLD, HHLA2, CEACAM1, IHO1, ACBD7, B3GALT5, CAPN9, EVPL, SLC7A9, TMC4, TST, PADI1, CDH1, SLC51A, TSLIG3C, TMPRSS11B, CA5A, PROM2, SACK1F,
CORO2A, MISP, AOC1, MYO1A, NOX1, PRSS27, ENTPD8, ZBTB7C, FABP2, KRT13, PEX26, MANSC1, SERINC2, HNF4A, CLRN3, BAIAP2L2, VILL, ANO9, ARHGEF16, ADTRP, ABCC3, MYO5B, FUT6, SLC9A4, MUC13,
LIPH, LY6D, HSD17B2, TMC7, FXYD3, HERC2P5, HEPH, LYPD3, BICDL2, CDH17, CKMT1A, MEP1A, NR1I2, ZBTB8A, FAM221A, ERN2, TRIM31, SLC28A2, TRIM29, EPS8L1, KLK10, TTC22, CLDN3, JUP, SCEL,
BAIAP2L1, PTPRH, MYO1D, ST6GALNAC1, HOOK2, PKP3, MYH14, ST14, SH2D3A, MUC3A, CDC42EP5, FBLIM1, OLA1P2, ZNF583, CLDN7, VIL1, NECTIN4, TFF3, CA6, TJP3, TRPM4, FABP1, GPA33, RHCG, OTOP2,
SCNN1A, PPP1R14D, TLCD2, NPFFR1, EPHA10, ZNF554, KRT20, LPIN3, CES2, TMIGD1, BNIPL, GGT6, IQANK1, GJB3, SLC35E3, MUC2, ATP2C2, ZNF556, CRYBG2, TMPRSS2, PLS1, SLC44A4, MST1R, ELMO3, TMEM184A,
CARD14, IL17RE, MUC17, CLCA1, PRR15, MROH6, PIGR, TRIM73, ITGB4, SLURP1, PPP1R16A, PLEKHG6, AP4S1, IGHA2, CERS3, A2ML1, CDX1, GUCY2C, TSPAN8, PPP1R13L, ATP10B, ZBTB8B, ALS2CL, SLC39A5, GUCA2A,
HCAR1, LYPD8, RAPGEFL1, SACK1H, PLPP2, BTNL3, SSH3, LPAL2, PPL, SLC26A2, CAPN8, CNKSR3, LLGL2, GSDMA, CYP4F11, PLCD3, HES2, SDCBP2, NCCRP1, MALL, CDHR5, REG4, AMN, ZG16, ZNF785,
SCNN1B, ZNF793, MICALL2, NXPE1, SLC5A1, DGAT1, MORN3, MS4A10, ISX, CDC42BPG, SLC9A2, DSC2, CYP3A5, FAM3D, CYP4F12, SLC52A1, IL22RA1, OPA3, CDHR2, SULT2B1, TRIM15, AQP8, SMIM22, PRR15L, URAD,
PRSS8, VSIG2, SLC26A3, ZNF506, OR10A3, TMEM45B, CEACAM5, RDH13, HSD11B2, LTBR, ZNF70, GIPC1, EPS8L3, CYSRT1, GUCA2B, TSPAN1, RAB25, C5AR2, MPV17L, LSR, HERC2P8, ANKS4B, SMIM31, RPS6KA5, PXMP4
